Organism: Homo sapiens
Source: Alliance of Genome Resources disease annotations
Evidence codes: IAGP association of genotype and phenotype; IMP mutant phenotype

Associated genes (1):
- CSF3R (colony stimulating factor 3 receptor): implicated, IAGP PMID:23604229; IMP PMID:24081659

Disease: chronic neutrophilic leukemia
A chronic leukemia characterized by neutrophilic leukocytosis with no detectable Philadelphia chromosome or BCR/ABL fusion gene.
Identifier: DOID:0080187
Synonyms: chronic neutrophilic leukemias
Parent terms: is a myeloid neoplasm; is a chronic leukemia
